Cell type: Gland mucous cell, Stomach, Gastric Cancer
Species: Homo sapiens
Database: CellMarker 2.0
Papers: Dissecting the Single-Cell Transcriptome Network Underlying Gastric Premalignant Lesions and Early Gastric Cancer. Cell reports 2019 (PMID 31067475) | Single-cell analysis of gastric pre-cancerous and cancer lesions reveals cell lineage diversity and intratumoral heterogeneity. NPJ precision oncology 2022 (PMID 35087207)
Tissue: Stomach
Condition: Gastric Cancer

Marker genes (2):
- MUC6 (mucin 6, oligomeric mucus/gel-forming (gene/pseudogene)): experiment (PMID 31067475, 35087207)
- TFF2 (trefoil factor 2): experiment (PMID 35087207)
